# protein-tRNA adaptor activity

Organism: Saccharomyces cerevisiae S288C
Source: Gene Ontology annotations
Aspect: molecular function
Evidence codes: IBA biological aspect of ancestor

The binding activity of a protein that brings together another protein and a tRNA, permitting those molecules to function in a coordinated way.

Genes annotated directly (1):
- TAN1 (putative tRNA acetyltransferase): enables, IBA

Identifier: GO:0180014
Parent terms: is a protein-RNA adaptor activity
